# nuclear proteasome complex

Organism: Gallus gallus
Source: Gene Ontology annotations
Aspect: cellular component
Evidence codes: IEA electronic annotation

A proteasome found in the nucleus of a cell.

Genes annotated directly (1):
- UBQLN4 (ubiquilin 4): colocalizes with, IEA

Identifier: GO:0031595
Parent terms: is a proteasome complex; is a nuclear protein-containing complex; part of nuclear lumen
